# procollagen-proline 4-dioxygenase complex

Organism: Mus musculus
Source: Gene Ontology annotations
Aspect: cellular component
Evidence codes: IBA biological aspect of ancestor; IDA direct assay; IEA electronic annotation; ISO sequence orthology

A protein complex that catalyzes the formation of procollagen trans-4-hydroxy-L-proline and succinate from procollagen L-proline and 2-oxoglutarate, requiring Fe2+ and ascorbate. Contains two alpha subunits that contribute to most parts of the catalytic sites, and two beta subunits that are identical to protein-disulfide isomerase.

Genes annotated directly (4):
- P4ha3 (procollagen-proline, 2-oxoglutarate 4-dioxygenase (proline 4-hydroxylase), alpha polypeptide III): part of, IBA
- P4hb (prolyl 4-hydroxylase, beta polypeptide): part of, ISO; IEA
- P4ha2 (procollagen-proline, 2-oxoglutarate 4-dioxygenase (proline 4-hydroxylase), alpha II polypeptide): part of, IDA PMID:7753822; IBA; IEA
- P4ha1 (procollagen-proline, 2-oxoglutarate 4-dioxygenase (proline 4-hydroxylase), alpha 1 polypeptide): part of, IDA PMID:7753822; IBA; IEA

Identifier: GO:0016222
Parent terms: is a endoplasmic reticulum protein-containing complex; is a oxidoreductase complex
